Organism: Homo sapiens
Source: Enrichr library Rummagene signatures
Set type: gene sets mined from supplementary tables of open-access papers
Resource: https://rummagene.com/

Labelled down (27):
ASCL1 BICDL1 BIRC3 BZW2 CD69 CD83 CPED1 CSTA DDIT4 DUSP2 ENPP2 FARP1 GRIA4 IFI44L IL12B MMP7 MNDA NEBL PBX1 PFKFB4 PHACTR1 PIGR PLS3 PREX2 PYHIN1
SPIC TRPS1

Gene list: PMC9586123-peerj-10-13986-s002.xlsx-DOWN 1 5 EGFP Vs control-ensID
Study: PMC9586123
